Organism: Rattus norvegicus
Source: miEAA, GO Annotations indirect mature

microRNAs (1):
- rno-miR-141-3p

microRNA set: protein kinase activator activity (GO:0030295)
